GO term: GPI-anchor transamidase activity
Species: Caenorhabditis elegans
Database: Gene Ontology annotations
Description: Catalysis of the formation of the linkage between a protein and a glycosylphosphatidylinositol anchor. The reaction probably occurs by subjecting a peptide bond to nucleophilic attack by the amino group of ethanolamine-GPI, transferring the protein from a signal peptide to the GPI anchor.
Identifier: GO:0003923
Parent terms: is a cysteine-type endopeptidase activity; is a transferase activity, transferring nitrogenous groups
Aspect: molecular function
Evidence codes: IBA biological aspect of ancestor; IEA electronic annotation

Genes annotated directly (1):
- pigk-1 (Putative GPI-anchor transamidase): enables, IEA; IBA
